Organism: Homo sapiens
Source: Enrichr library Jensen TISSUES (part 4 of 5)
Set type: genes or proteins expressed in a tissue or cell type
Resource: http://tissues.jensenlab.org/

Genes, continued:
PIGM, PIGN, PIGO, PIGP, PIGQ, PIGR, PIGS, PIGT, PIGU, PIGV, PIGW, PIGX, PIGZ, PIH1D1, PIH1D2, PIK3AP1, PIK3C2A, PIK3C2B, PIK3C3, PIK3CA, PIK3CB, PIK3CD, PIK3IP1, PIK3R1, PIK3R2,
PIK3R3, PIK3R4, PIK3R5, PIKFYVE, PILRA, PILRB, PIM1, PIM2, PIM3, PIMREG, PIN1, PIN4, PINK1, PIP4K2A, PIP4K2B, PIP4K2C, PIP4P1, PIP4P2, PIP5K1A, PIP5K1B, PIP5K1C, PIP5KL1, PIPOX, PIR, PISD,
PITHD1, PITPNA, PITPNB, PITPNC1, PITPNM1, PITPNM2, PITPNM3, PITRM1, PJA1, PJA2, PJVK, PKD1, PKD2, PKDCC, PKHD1L1, PKIA, PKIB, PKIG, PKM, PKN1, PKN2, PKN3, PKNOX1, PKNOX2, PKP2,
PKP3, PKP4, PLA1A, PLA2G12A, PLA2G15, PLA2G2A, PLA2G4A, PLA2G4C, PLA2G6, PLA2G7, PLA2R1, PLAA, PLAAT3, PLAAT4, PLAC8, PLAC9, PLAGL1, PLAGL2, PLAT, PLAU, PLAUR, PLB1, PLBD1, PLBD2, PLCB1,
PLCB2, PLCB3, PLCB4, PLCD1, PLCD3, PLCE1, PLCG1, PLCG2, PLCL1, PLCL2, PLCXD1, PLD1, PLD2, PLD3, PLD4, PLD5, PLD6, PLEC, PLEK, PLEK2, PLEKHA1, PLEKHA2, PLEKHA3, PLEKHA4, PLEKHA5,
PLEKHA6, PLEKHA7, PLEKHA8, PLEKHB1, PLEKHB2, PLEKHF1, PLEKHF2, PLEKHG1, PLEKHG2, PLEKHG3, PLEKHG4, PLEKHG5, PLEKHH1, PLEKHH2, PLEKHH3, PLEKHJ1, PLEKHM1, PLEKHM2, PLEKHM3, PLEKHO1, PLEKHO2, PLEKHS1, PLGLB1, PLGRKT, PLIN2,
PLIN3, PLIN4, PLIN5, PLK1, PLK2, PLK3, PLK4, PLK5, PLLP, PLN, PLOD1, PLOD2, PLOD3, PLP1, PLP2, PLPBP, PLPP1, PLPP2, PLPP3, PLPP5, PLPP6, PLPP7, PLPPR2, PLRG1, PLS1,
PLS3, PLSCR1, PLSCR3, PLSCR4, PLTP, PLVAP, PLXDC1, PLXDC2, PLXNA1, PLXNA2, PLXNA3, PLXNB1, PLXNB2, PLXNB3, PLXNC1, PLXND1, PM20D2, PMAIP1, PMEL, PMEPA1, PML, PMM1, PMM2, PMP22, PMPCA,
PMPCB, PMS1, PMS2, PMVK, PNCK, PNISR, PNKD, PNKP, PNLIP, PNMA1, PNMA6A, PNMA8A, PNN, PNO1, PNP, PNPLA2, PNPLA4, PNPLA6, PNPLA7, PNPLA8, PNPO, PNPT1, PNRC1, PNRC2, POC1B,
POC5, PODN, PODXL, PODXL2, POFUT1, POFUT2, POFUT3, POFUT4, POGK, POGLUT1, POGLUT2, POGLUT3, POGZ, POLA1, POLA2, POLB, POLD1, POLD2, POLD3, POLD4, POLDIP3, POLE, POLE2, POLE3, POLE4,
POLG, POLH, POLI, POLK, POLL, POLM, POLR1A, POLR1B, POLR1C, POLR1D, POLR1E, POLR1F, POLR1G, POLR1H, POLR2A, POLR2B, POLR2C, POLR2D, POLR2E, POLR2F, POLR2G, POLR2H, POLR2I, POLR2J, POLR2J3,
POLR2K, POLR2L, POLR3A, POLR3B, POLR3C, POLR3D, POLR3E, POLR3F, POLR3GL, POLR3H, POLR3K, POLRMT, POM121, POM121C, POMGNT1, POMGNT2, POMK, POMP, POMT1, POMT2, POMZP3, PON2, POP1, POP4, POP5,
POP7, POPDC1, POPDC2, POR, PORCN, POSTN, POT1, POTEM, POU2AF3, POU2F1, POU6F1, PPA1, PPA2, PPARA, PPARD, PPARG, PPARGC1A, PPAT, PPCDC, PPCS, PPDPF, PPFIA1, PPFIA2, PPFIA3, PPFIA4,
PPFIBP1, PPFIBP2, PPHLN1, PPIA, PPIB, PPIC, PPID, PPIE, PPIF, PPIG, PPIH, PPIL1, PPIL2, PPIL3, PPIL4, PPIL6, PPIP5K1, PPIP5K2, PPL, PPM1A, PPM1B, PPM1D, PPM1F, PPM1G, PPM1H,
PPM1J, PPM1K, PPM1L, PPM1M, PPME1, PPOX, PPP1CA, PPP1CB, PPP1CC, PPP1R10, PPP1R11, PPP1R12A, PPP1R12B, PPP1R12C, PPP1R13B, PPP1R13L, PPP1R14A, PPP1R14B, PPP1R14C, PPP1R15A, PPP1R15B, PPP1R16A, PPP1R16B, PPP1R1B, PPP1R2,
PPP1R21, PPP1R26, PPP1R35, PPP1R37, PPP1R3B, PPP1R3C, PPP1R3D, PPP1R3E, PPP1R3F, PPP1R7, PPP1R8, PPP1R9A, PPP2CA, PPP2CB, PPP2R1A, PPP2R1B, PPP2R2A, PPP2R2C, PPP2R2D, PPP2R3A, PPP2R3B, PPP2R3C, PPP2R5A, PPP2R5B, PPP2R5C,
PPP2R5D, PPP2R5E, PPP3CA, PPP3CB, PPP3CC, PPP4C, PPP4R1, PPP4R1L, PPP4R2, PPP4R3A, PPP4R3B, PPP5C, PPP5D1P, PPP6C, PPP6R1, PPP6R2, PPP6R3, PPRC1, PPT1, PPTC7, PPWD1, PQBP1, PRADC1, PRAF2, PRAG1,
PRAME, PRC1, PRCC, PRCD, PRCP, PRDM1, PRDM10, PRDM11, PRDM15, PRDM2, PRDM4, PRDM5, PRDM8, PRDX1, PRDX2, PRDX3, PRDX4, PRDX5, PRDX6, PREB, PRELID1, PRELID2, PRELID3A, PRELID3B, PRELP,
PREP, PREPL, PREX1, PREX2, PRF1, PRICKLE1, PRICKLE2, PRICKLE3, PRICKLE4, PRIM1, PRIMA1, PRIMPOL, PRKAA1, PRKAA2, PRKAB1, PRKAB2, PRKACA, PRKACB, PRKAG1, PRKAG2, PRKAR1A, PRKAR1B, PRKAR2A, PRKAR2B, PRKCA,
PRKCB, PRKCD, PRKCE, PRKCH, PRKCI, PRKCQ, PRKCSH, PRKCZ, PRKD1, PRKD2, PRKD3, PRKDC, PRKG1, PRKN, PRKRA, PRKRIP1, PRKX, PRL, PRLHR, PRLR, PRMT1, PRMT2, PRMT2IP, PRMT3, PRMT5,
PRMT6, PRMT7, PRMT9, PRND, PRNP, PROCA1, PROCR, PRODH, PROKR1, PROM1, PROM2, PRORP, PROS1, PROSER1, PROSER2, PROSER3, PROX1, PRP4K, PRPF18, PRPF19, PRPF3, PRPF31, PRPF38A, PRPF38B, PRPF39,
PRPF4, PRPF40A, PRPF40B, PRPF6, PRPF8, PRPS1, PRPS2, PRPSAP1, PRPSAP2, PRR11, PRR12, PRR13, PRR14, PRR15, PRR16, PRR4, PRR5-ARHGAP8, PRR5L, PRRC1, PRRC2A, PRRC2B, PRRC2C, PRRG1, PRRG2, PRRG3,
PRRT1, PRRT2, PRRX1, PRSS1, PRSS12, PRSS16, PRSS22, PRSS23, PRSS8, PRTFDC1, PRTG, PRUNE1, PRUNE2, PRX, PRXL2B, PRXL2C, PSAP, PSAT1, PSD, PSD3, PSD4, PSEN1, PSEN2, PSENEN, PSIP1,
PSKH1, PSMA1, PSMA2, PSMA3, PSMA4, PSMA5, PSMA6, PSMA7, PSMB1, PSMB10, PSMB2, PSMB3, PSMB4, PSMB5, PSMB6, PSMB7, PSMB8, PSMC1, PSMC2, PSMC3, PSMC3IP, PSMC4, PSMC5, PSMC6, PSMD1,
PSMD10, PSMD11, PSMD12, PSMD13, PSMD14, PSMD2, PSMD3, PSMD4, PSMD5, PSMD6, PSMD7, PSMD8, PSMD9, PSME1, PSME2, PSME3, PSME3IP1, PSME4, PSMF1, PSMG1, PSMG2, PSMG3, PSMG4, PSPC1, PSPH,
PSRC1, PSTK, PSTPIP1, PSTPIP2, PTAFR, PTAR1, PTBP1, PTBP2, PTBP3, PTCD2, PTCD3, PTCH1, PTCH2, PTCHD3, PTDSS1, PTDSS2, PTEN, PTER, PTGDS, PTGER2, PTGER3, PTGER4, PTGES, PTGES2, PTGES3,
PTGES3L-AARSD1, PTGFR, PTGFRN, PTGIR, PTGIS, PTGR1, PTGR2, PTGR3, PTGS1, PTGS2, PTH1R, PTHLH, PTK2, PTK2B, PTK7, PTMA, PTMS, PTN, PTOV1, PTP4A1, PTP4A2, PTP4A3, PTPA, PTPDC1, PTPMT1,
PTPN1, PTPN11, PTPN12, PTPN13, PTPN14, PTPN18, PTPN2, PTPN21, PTPN22, PTPN23, PTPN3, PTPN4, PTPN6, PTPN7, PTPN9, PTPRA, PTPRB, PTPRC, PTPRCAP, PTPRD, PTPRE, PTPRF, PTPRG, PTPRJ, PTPRK,
PTPRM, PTPRN2, PTPRO, PTPRR, PTPRS, PTPRU, PTRH1, PTRH2, PTRHD1, PTS, PTTG1, PTTG1IP, PUDP, PUF60, PUM1, PUM2, PUM3, PURA, PURB, PURG, PUS1, PUS10, PUS3, PUS7, PUS7L,
PUSL1, PVALB, PVR, PVRIG, PWP1, PWP2, PWWP2A, PWWP2B, PWWP3B, PXDC1, PXDN, PXK, PXMP2, PXMP4, PXN, PXYLP1, PYCARD, PYCR1, PYCR2, PYCR3, PYGB, PYGL, PYGM, PYGO1, PYGO2,
PYM1, PYROXD1, PYROXD2, PYURF, PZP, Q8WZ27, Q9H388, Q9HAZ8, Q9UHS9, QARS, QDPR, QKI, QNG1, QPCT, QPCTL, QPRT, QRICH1, QRSL1, QSER1, QSOX1, QSOX2, QTGAL, QTMAN, QTRT1, QTRT2,
R3HCC1, R3HCC1L, R3HDM1, R3HDM2, R3HDM4, RAB10, RAB11A, RAB11B, RAB11FIP1, RAB11FIP2, RAB11FIP3, RAB11FIP5, RAB12, RAB13, RAB14, RAB15, RAB17, RAB18, RAB1A, RAB1B, RAB20, RAB21, RAB22A, RAB23, RAB24,
RAB25, RAB27A, RAB28, RAB29, RAB2A, RAB2B, RAB30, RAB31, RAB32, RAB33B, RAB34, RAB35, RAB36, RAB37, RAB38, RAB3A, RAB3C, RAB3D, RAB3GAP1, RAB3GAP2, RAB3IL1, RAB3IP, RAB40B, RAB40C, RAB42,
RAB43, RAB4A, RAB4B, RAB4BP, RAB5A, RAB5B, RAB5C, RAB5IF, RAB6A, RAB6B, RAB6C, RAB7A, RAB8A, RAB8B, RAB9A, RAB9B, RABAC1, RABEP1, RABEP2, RABEPK, RABGAP1, RABGAP1L, RABGGTA, RABGGTB, RABIF,
RABL2A, RABL3, RABL6, RAC1, RAC2, RAC3, RACGAP1, RACK1, RAD1, RAD17, RAD18, RAD21, RAD23A, RAD23B, RAD50, RAD51, RAD51AP1, RAD51B, RAD51C, RAD51D, RAD52, RAD54B, RAD54L2, RAD9A, RADIL,
RADX, RAE1, RAF1, RAI1, RAI14, RAI2, RALA, RALB, RALBP1, RALGAPA1, RALGAPA2, RALGAPB, RALGDS, RALGPS1, RALGPS2, RALY, RAMAC, RAMP1, RAMP2, RAMP3, RAN, RANBP1, RANBP10, RANBP17, RANBP2,
RANBP3, RANBP6, RANBP9, RANGAP1, RANGRF, RAP1A, RAP1B, RAP1GAP, RAP1GAP2, RAP1GDS1, RAP2A, RAP2B, RAP2C, RAPGEF1, RAPGEF2, RAPGEF3, RAPGEF4, RAPGEF5, RAPGEFL1, RAPH1, RARA, RARB, RARG, RARRES1, RARRES2,
RARS1, RARS2, RASA1, RASA2, RASA3, RASA4, RASA4B, RASAL2, RASAL3, RASD1, RASD2, RASEF, RASGEF1A, RASGEF1B, RASGRF1, RASGRF2, RASGRP1, RASGRP2, RASGRP3, RASIP1, RASL11A, RASL11B, RASL12, RASSF1, RASSF2,
RASSF3, RASSF4, RASSF5, RASSF7, RASSF8, RASSF9, RAVER1, RAVER2, RB1, RB1CC1, RBAK, RBBP4, RBBP5, RBBP6, RBBP7, RBBP8, RBBP9, RBCK1, RBFA, RBFOX2, RBFOX3, RBIS, RBKS, RBL1, RBL2,
RBM10, RBM11, RBM12, RBM12B, RBM12B-AS1, RBM15, RBM15B, RBM17, RBM18, RBM19, RBM20, RBM22, RBM23, RBM24, RBM25, RBM26, RBM27, RBM28, RBM3, RBM33, RBM34, RBM38, RBM39, RBM41, RBM42,
RBM43, RBM45, RBM47, RBM48, RBM4B, RBM5, RBM6, RBM7, RBM8A, RBMS1, RBMS2, RBMS3, RBMX2, RBMXL1, RBP1, RBP2, RBP4, RBP5, RBP7, RBPJ, RBPMS, RBPMS2, RBSN, RC3H1, RC3H2,
RCAN1, RCAN2, RCAN3, RCBTB1, RCBTB2, RCC1, RCC1L, RCC2, RCCD1, RCE1, RCHY1, RCL1, RCN1, RCN2, RCN3, RCOR1, RCOR2, RCOR3, RCSD1, RDH10, RDH11, RDH13, RDH14, RDH5, RDX,
REC8, RECK, RECQL, RECQL5, REEP1, REEP2, REEP3, REEP4, REEP5, REEP6, REG1A, REG3A, REL, RELA, RELB, RELCH, RELL1, RELT, REM1, REN, RENBP, REPIN1, REPS1, REPS2, RER1,
RERE, RERG, RERGL, RESF1, REST, RETREG1, RETREG2, RETREG3, RETSAT, REV1, REV3L, REX1BD, REXO1, REXO2, REXO4, RFC1, RFC2, RFC3, RFC4, RFC5, RFESD, RFFL, RFK, RFLNA, RFLNB,
RFNG, RFT1, RFTN1, RFTN2, RFWD3, RFX1, RFX2, RFX3, RFX5, RFX7, RFXANK, RFXAP, RGCC, RGL1, RGL2, RGL3, RGMA, RGMB, RGN, RGP1, RGPD3, RGPD5, RGPD6, RGPD8, RGS1,
RGS10, RGS11, RGS12, RGS13, RGS14, RGS16, RGS18, RGS19, RGS2, RGS22, RGS3, RGS4, RGS5, RGS7BP, RHBDD1, RHBDD2, RHBDD3, RHBDF1, RHBDF2, RHEB, RHEX, RHNO1, RHOA, RHOB, RHOBTB1,
RHOBTB2, RHOBTB3, RHOC, RHOD, RHOF, RHOG, RHOH, RHOJ, RHOQ, RHOT1, RHOT2, RHOU, RHPN1, RHPN2, RIBC1, RIBC2, RIC1, RIC3, RIC8A, RIC8B, RICTOR, RIDA, RIF1, RIGI, RIIAD1,
RILP, RILPL1, RILPL2, RIMBP2, RIMKLB, RIMOC1, RIMS2, RIMS3, RIMS4, RIN1, RIN2, RIN3, RINT1, RIOK1, RIOK2, RIOK3, RIOX2, RIPK1, RIPK2, RIPK3, RIPOR1, RIPOR2, RIPOR3, RIT1, RITA1,
RLF, RLIG1, RLIM, RMC1, RMDN1, RMDN2, RMDN3, RMI1, RMI2, RMND1, RMND5A, RMND5B, RMP64, RNASE1, RNASE6, RNASE9, RNASEH1, RNASEH2A, RNASEH2B, RNASEH2C, RNASEK, RNASEK-C17orf49, RNASEL, RND1, RND2,
RND3, RNF10, RNF103, RNF11, RNF111, RNF112, RNF113A, RNF114, RNF115, RNF121, RNF122, RNF123, RNF125, RNF126, RNF13, RNF130, RNF135, RNF138, RNF139, RNF14, RNF141, RNF144A, RNF144B, RNF145, RNF146,
RNF149, RNF150, RNF152, RNF157, RNF166, RNF167, RNF168, RNF169, RNF170, RNF180, RNF181, RNF183, RNF185, RNF187, RNF19A, RNF19B, RNF2, RNF20, RNF207, RNF212, RNF213, RNF214, RNF215, RNF216, RNF217,
RNF220, RNF24, RNF25, RNF26, RNF31, RNF34, RNF38, RNF4, RNF40, RNF41, RNF43, RNF44, RNF5, RNF6, RNF7, RNF8, RNFT1, RNGTT, RNH1, RNLS, RNMT, RNPC3, RNPEP, RNPEPL1, RNPS1,
RO60, ROBO1, ROBO2, ROBO3, ROBO4, ROCK1, ROCK2, ROGDI, ROM1, ROMO1, ROPN1L, ROR1, ROR2, RORA, RORB, RORC, RP1-241P17, RP2, RP9, RPA1, RPA2, RPA3, RPAIN, RPAP1, RPAP2,
RPAP3, RPE, RPF1, RPF2, RPGR, RPGRIP1L, RPH3AL, RPIA, RPL10, RPL10A, RPL11, RPL12, RPL13, RPL13A, RPL14, RPL15, RPL17-C18orf32, RPL18, RPL18A, RPL19, RPL21, RPL22, RPL22L1, RPL23, RPL23A,
RPL24, RPL26, RPL26L1, RPL27, RPL27A, RPL28, RPL29, RPL3, RPL30, RPL31, RPL32, RPL34, RPL35, RPL35A, RPL36, RPL36A, RPL36AL, RPL37, RPL37A, RPL38, RPL39, RPL39L, RPL4, RPL41, RPL5,
RPL6, RPL7, RPL7A, RPL7L1, RPL8, RPL9, RPLP0, RPLP1, RPLP2, RPN1, RPN2, RPP14, RPP21, RPP25, RPP25L, RPP30, RPP38, RPP40, RPRD1A, RPRD1B, RPRD2, RPRM, RPS10, RPS11, RPS12,
RPS13, RPS14, RPS15, RPS15A, RPS16, RPS17, RPS19, RPS19BP1, RPS2, RPS20, RPS21, RPS23, RPS24, RPS25, RPS26, RPS27A, RPS27L, RPS28, RPS29, RPS3, RPS3A, RPS4X, RPS5, RPS6, RPS6KA1,
RPS6KA2, RPS6KA3, RPS6KA4, RPS6KA5, RPS6KA6, RPS6KB1, RPS6KB2, RPS6KC1, RPS6KL1, RPS7, RPS8, RPS9, RPSA, RPSA2, RPTOR, RPUSD1, RPUSD2, RPUSD3, RPUSD4, RRAD, RRAGA, RRAGB, RRAGC, RRAGD, RRAS,
RRAS2, RRBP1, RREB1, RRM1, RRM2, RRM2B, RRN3, RRP1, RRP12, RRP15, RRP1B, RRP36, RRP7A, RRP8, RRP9, RRS1, RSAD1, RSAD2, RSBN1, RSBN1L, RSF1, RSKR, RSL1D1, RSL24D1, RSPH1,
RSPH3, RSPO1, RSPO3, RSPRY1, RSRC1, RSRC2, RSRP1, RSU1, RTCA, RTCB, RTF1, RTF2, RTKN, RTL10, RTL5, RTL6, RTL8A, RTL8B, RTL8C, RTN1, RTN2, RTN3, RTN4, RTN4IP1, RTN4R,
RTP4, RTRAF, RTTN, RUBCN, RUBCNL, RUFY1, RUFY2, RUFY3, RUNDC1, RUNDC3B, RUNX1, RUNX1T1, RUNX2, RUNX3, RUSC1, RUSC2, RUSF1, RUVBL1, RUVBL2, RWDD1, RWDD2A, RWDD2B, RWDD3, RWDD4, RXFP1,
RXRA, RXRB, RXRG, RXYLT1, RYBP, RYK, RYR3, S100A1, S100A10, S100A11, S100A12, S100A13, S100A14, S100A16, S100A4, S100A6, S100A8, S100A9, S100P, S100PBP, S1PR1, S1PR3, SAA1, SAAL1, SAC3D1,
SACK1E, SACK1G, SACK1H, SACM1L, SACS, SAE1, SAFB, SAFB2, SALL1, SALL2, SAMD1, SAMD10, SAMD11, SAMD12, SAMD13, SAMD14, SAMD3, SAMD4A, SAMD4B, SAMD5, SAMD8, SAMD9, SAMD9L, SAMHD1, SAMM50,
SAMSN1, SAMTOR, SANBR, SAP130, SAP18, SAP25, SAP30, SAP30BP, SAP30L, SAR1A, SAR1B, SARAF, SARDH, SARNP, SARS1, SARS2, SART1, SART3, SASH1, SASH3, SASS6, SAT1, SAT2, SATB1, SAV1,
SAXO1, SAXO2, SAXO4, SAXO6, SAYSD1, SBDS, SBF1, SBF2, SBNO1, SBNO2, SBSPON, SC5D, SCAF1, SCAF11, SCAF4, SCAF8, SCAI, SCAMP2, SCAMP3, SCAMP4, SCAMP5, SCAND1, SCAP, SCAPER, SCARA3,
SCARB1, SCARB2, SCARF1, SCARF2, SCCPDH, SCD, SCD5, SCFD1, SCFD2, SCG2, SCG5, SCGB1D2, SCGB1D4, SCGB2A1, SCGB3A1, SCIN, SCLT1, SCLY, SCMH1, SCML1, SCML2, SCN1B, SCN2B, SCN4B, SCN7A,
SCNM1, SCNN1A, SCNN1D, SCO1, SCO2, SCOC, SCP2, SCPEP1, SCRG1, SCRIB, SCRN1, SCRN2, SCRN3, SCUBE2, SCYL1, SCYL2, SCYL3, SDAD1, SDC1, SDC2, SDC3, SDC4, SDCBP, SDCBP2, SDCCAG8,
SDE2, SDF2, SDF2L1, SDF4, SDHA, SDHAF1, SDHAF2, SDHAF3, SDHAF4, SDHB, SDHC, SDHD, SDK1, SDK2, SDR39U1, SDR42E1, SDS, SDSL, SEC11A, SEC11C, SEC13, SEC14L1, SEC14L6, SEC16A, SEC16B,
SEC22A, SEC22C, SEC23A, SEC23B, SEC23IP, SEC24A, SEC24B, SEC24C, SEC24D, SEC31A, SEC31B, SEC61A1, SEC61A2, SEC61B, SEC61G, SEC62, SEC63, SECISBP2, SECISBP2L, SECTM1, SEH1L, SEL1L, SEL1L2, SEL1L3, SELE,
SELENBP1, SELENOF, SELENOH, SELENOI, SELENOK, SELENOM, SELENON, SELENOO, SELENOS, SELENOT, SELENOW, SELL, SELP, SELPLG, SEM1, SEMA3C, SEMA3D, SEMA3F, SEMA3G, SEMA4A, SEMA4B, SEMA4C, SEMA4D, SEMA4F, SEMA4G,
SEMA5A, SEMA5B, SEMA6A, SEMA6B, SEMA6C, SEMA7A, SENP1, SENP2, SENP3, SENP5, SENP6, SENP7, SENP8, SEPHS1, SEPHS2, SEPSECS, SEPTIN1, SEPTIN10, SEPTIN11, SEPTIN2, SEPTIN4, SEPTIN5, SEPTIN6, SEPTIN7, SEPTIN8,
SEPTIN9, SERAC1, SERBP1, SERF1B, SERGEF, SERHL2, SERINC1, SERINC2, SERINC3, SERINC4, SERINC5, SERP1, SERP2, SERPINA1, SERPINA3, SERPINA5, SERPINA6, SERPINB1, SERPINB2, SERPINB3, SERPINB4, SERPINB6, SERPINB8, SERPINB9, SERPIND1,
SERPINE1, SERPINE2, SERPINF1, SERPING1, SERPINH1, SERPINI1, SERTAD1, SERTAD2, SERTAD3, SERTAD4, SERTM1, SESN1, SESN2, SESN3, SESTD1, SET, SETBP1, SETD1A, SETD1B, SETD2, SETD3, SETD4, SETD5, SETD6, SETD7,
SETD9, SETDB1, SETDB2, SETMAR, SETX, SEZ6L2, SF1, SF3A1, SF3A2, SF3A3, SF3B1, SF3B2, SF3B3, SF3B4, SF3B5, SF3B6, SFI1, SFMBT1, SFMBT2, SFN, SFPQ, SFR1, SFRP1, SFRP2, SFRP4,
SFRP5, SFSWAP, SFT2D1, SFT2D2, SFXN1, SFXN2, SFXN3, SFXN4, SFXN5, SGCA, SGCB, SGCD, SGCE, SGF29, SGIP1, SGK1, SGMS1, SGMS2, SGO2, SGPL1, SGPP1, SGPP2, SGSH, SGSM2, SGSM3,
SGTA, SGTB, SH2B1, SH2B2, SH2B3, SH2D2A, SH2D3A, SH2D3C, SH2D4A, SH3BGR, SH3BGRL, SH3BGRL2, SH3BGRL3, SH3BP2, SH3BP4, SH3BP5, SH3BP5L, SH3D19, SH3GL1, SH3GLB1, SH3GLB2, SH3KBP1, SH3PXD2A, SH3PXD2B, SH3RF1,
SH3RF2, SH3RF3, SH3TC1, SH3YL1, SHANK1, SHANK2, SHANK3, SHARPIN, SHB, SHC1, SHC2, SHE, SHF, SHFL, SHISA4, SHISA5, SHISA6, SHISAL1, SHKBP1, SHLD1, SHLD2, SHMT1, SHMT2, SHOC2, SHPK,
SHPRH, SHQ1, SHROOM1, SHROOM2, SHROOM3, SHROOM4, SHTN1, SI, SIAE, SIAH1, SIAH2, SIDT2, SIGIRR, SIGLEC1, SIGLEC10, SIGLEC5, SIGLEC6, SIGMAR1, SIK1, SIK2, SIK3, SIKE1, SIL1, SIMC1, SIN3A,
SIN3B, SINHCAF, SIPA1, SIPA1L1, SIPA1L2, SIPA1L3, SIRAL1, SIRAL2, SIRPA, SIRPB1, SIRT1, SIRT2, SIRT3, SIRT4, SIRT5, SIRT6, SIRT7, SIVA1, SIX4, SIX5, SKA2, SKAP1, SKAP2, SKI, SKIC2,
SKIC3, SKIC8, SKIL, SKP1, SKP2, SLA, SLAIN1, SLAIN2, SLAMF7, SLAMF8, SLBP, SLC10A3, SLC10A7, SLC11A1, SLC11A2, SLC12A2, SLC12A4, SLC12A6, SLC12A7, SLC12A8, SLC12A9, SLC13A3, SLC15A1, SLC15A2, SLC15A3,
SLC15A4, SLC16A1, SLC16A12, SLC16A14, SLC16A2, SLC16A3, SLC16A4, SLC16A5, SLC16A6, SLC16A7, SLC16A8, SLC16A9, SLC17A5, SLC17A9, SLC18A2, SLC18B1, SLC19A1, SLC19A2, SLC1A1, SLC1A3, SLC1A4, SLC1A5, SLC20A1, SLC20A2, SLC22A17,
SLC22A23, SLC22A3, SLC22A4, SLC22A5, SLC23A2, SLC23A3, SLC24A1, SLC24A3, SLC25A1, SLC25A10, SLC25A11, SLC25A12, SLC25A13, SLC25A14, SLC25A15, SLC25A16, SLC25A17, SLC25A19, SLC25A20, SLC25A22, SLC25A23, SLC25A24, SLC25A25, SLC25A26, SLC25A27,
SLC25A28, SLC25A29, SLC25A3, SLC25A30, SLC25A32, SLC25A34, SLC25A35, SLC25A36, SLC25A37, SLC25A38, SLC25A39, SLC25A4, SLC25A40, SLC25A42, SLC25A43, SLC25A44, SLC25A45, SLC25A46, SLC25A5, SLC25A51, SLC25A53, SLC25A6, SLC26A11, SLC26A2, SLC26A6,
SLC26A7, SLC27A1, SLC27A3, SLC27A4, SLC27A5, SLC27A6, SLC29A1, SLC29A3, SLC29A4, SLC2A1, SLC2A10, SLC2A11, SLC2A12, SLC2A13, SLC2A3, SLC2A4, SLC2A4RG, SLC2A8, SLC2A9, SLC30A1, SLC30A4, SLC30A5, SLC30A6, SLC30A7, SLC30A9,
SLC31A1, SLC31A2, SLC33A1, SLC33A2, SLC34A2, SLC35A1, SLC35A2, SLC35A3, SLC35A4, SLC35A5, SLC35B1, SLC35B2, SLC35B3, SLC35B4, SLC35C1, SLC35D1, SLC35D2, SLC35D4, SLC35E1, SLC35E2A, SLC35E2B, SLC35E3, SLC35F2, SLC35F5, SLC35F6,
SLC35G1, SLC35G2, SLC35H1, SLC36A1, SLC36A4, SLC37A1, SLC37A3, SLC38A1, SLC38A10, SLC38A11, SLC38A12, SLC38A2, SLC38A4, SLC38A5, SLC38A6, SLC38A7, SLC38A9, SLC39A1, SLC39A10, SLC39A11, SLC39A13, SLC39A14, SLC39A3, SLC39A6, SLC39A7,
SLC39A8, SLC39A9, SLC3A1, SLC3A2, SLC40A1, SLC41A1, SLC41A2, SLC41A3, SLC43A1, SLC43A2, SLC43A3, SLC44A1, SLC44A2, SLC44A3, SLC45A1, SLC45A3, SLC45A4, SLC46A1, SLC46A2, SLC46A3, SLC47A1, SLC48A1, SLC49A3, SLC49A4, SLC4A1AP,
SLC4A2, SLC4A3, SLC4A7, SLC50A1, SLC51A, SLC52A2, SLC52A3, SLC5A3, SLC5A6, SLC60A1, SLC61A1, SLC66A1, SLC66A2, SLC66A3, SLC67A1, SLC67A2, SLC68A1, SLC6A12, SLC6A16, SLC6A2, SLC6A20, SLC6A6, SLC6A8, SLC6A9, SLC71A1,
SLC71A2, SLC71A3P, SLC75A1, SLC7A1, SLC7A2, SLC7A3, SLC7A5, SLC7A6, SLC7A6OS, SLC7A7, SLC7A8, SLC8A1, SLC8A2, SLC8B1, SLC9A1, SLC9A6, SLC9A8, SLC9A9, SLC9B1, SLC9B2, SLC9D1, SLCO2A1, SLCO2B1, SLCO3A1, SLCO4A1,
SLF1, SLF2, SLFN11, SLFN12, SLFN13, SLFN5, SLIRP, SLIT2, SLIT3, SLITRK3, SLITRK4, SLK, SLMAP, SLPI, SLTM, SLU7, SLX1B, SLX4, SLX9, SMAD1, SMAD2, SMAD3, SMAD4, SMAD5, SMAD6,
SMAD7, SMAD9, SMAGP, SMAP1, SMAP2, SMARCA1, SMARCA2, SMARCA4, SMARCA5, SMARCAD1, SMARCAL1, SMARCB1, SMARCC1, SMARCC2, SMARCD1, SMARCD2, SMARCD3, SMARCE1, SMC1A, SMC2, SMC3, SMC4, SMC5, SMC6, SMCO4,
SMCR8, SMDT1, SMG1, SMG5, SMG6, SMG7, SMG8, SMG9, SMIM10, SMIM11, SMIM14, SMIM15, SMIM19, SMIM20, SMIM29, SMIM7, SMIM8, SMN2, SMNDC1, SMO, SMOC1, SMOC2, SMOX, SMPD1, SMPD2,
SMPD3, SMPD4, SMPDL3A, SMPDL3B, SMS, SMTN, SMTNL2, SMU1, SMUG1, SMURF1, SMURF2, SMYD2, SMYD3, SMYD4, SMYD5, SNAI1, SNAI2, SNAP23, SNAP25, SNAP29, SNAP47, SNAPC1, SNAPC2, SNAPC3, SNAPC4,
SNAPC5, SNAPIN, SNCA, SNCAIP, SNCG, SND1, SNED1, SNF8, SNHG16, SNHG32, SNIP1, SNN, SNPH, SNRK, SNRNP200, SNRNP25, SNRNP27, SNRNP35, SNRNP40, SNRNP48, SNRNP70, SNRPA, SNRPA1, SNRPB2, SNRPC,
SNRPD1, SNRPD2, SNRPD3, SNRPE, SNRPF, SNRPG, SNRPN, SNTA1, SNTB1, SNTB2, SNTG2, SNTN, SNU13, SNUPN, SNURF, SNW1, SNX1, SNX10, SNX11, SNX12, SNX13, SNX14, SNX15, SNX16, SNX17,
SNX18, SNX19, SNX2, SNX20, SNX21, SNX24, SNX25, SNX27, SNX29, SNX3, SNX30, SNX33, SNX4, SNX5, SNX6, SNX7, SNX8, SNX9, SOAT1, SOBP, SOCS1, SOCS2, SOCS3, SOCS4, SOCS5,
SOCS6, SOCS7, SOD1, SOD2, SOD3, SON, SORBS1, SORBS2, SORBS3, SORCS2, SORCS3, SORD, SORL1, SORT1, SOS1, SOS2, SOWAHC, SOX12, SOX13, SOX15, SOX17, SOX18, SOX4, SOX5, SOX6,
SOX7, SOX9, SP1, SP100, SP110, SP140, SP140L, SP2, SP3, SP4, SP5, SPA17, SPACA9, SPAG1, SPAG16, SPAG4, SPAG5, SPAG7, SPAG8, SPAG9, SPARC, SPARCL1, SPART, SPAST, SPATA13,
SPATA17, SPATA18, SPATA2, SPATA20, SPATA24, SPATA25, SPATA2L, SPATA33, SPATA6, SPATA7, SPATC1L, SPATS2, SPATS2L, SPCS1, SPCS2, SPCS3, SPDEF, SPDL1, SPDYE3, SPECC1, SPECC1L, SPEF2, SPEG, SPEN, SPG11,
SPG21, SPG7, SPHK1, SPHK2, SPI1, SPICE1, SPIDR, SPIN1, SPIN2A, SPIN2B, SPIN3, SPIN4, SPINDOC, SPINK1, SPINT1, SPINT2, SPIRE1, SPIRE2, SPMIP4, SPN, SPNS1, SPNS2, SPOCD1, SPOCK1, SPOCK2

Gene list: Uterus
